Gene set: abnormal kinocilium morphology
Species: Mus musculus (genes given as human orthologs)
Database: Harmonizome dataset MPO Gene-Phenotype Associations
Description: any structural anomaly of the nonmotile primary cilium that is found at the apical surface of auditory receptor cells (Mammalian Phenotype Ontology, MP_0011060)
Link: http://www.informatics.jax.org/searches/Phat.cgi?id=MP:0011060
Set type: phenotype
Association: gene-phenotype associations from phenotyping studies of knockout mice
Measurement: association by various assays depending on phenotype

Genes (14):
IGF1R, PCDH15, TMPRSS3, MYO6, GRXCR1, USH1G, PAX8, CDH23, MKKS, FGF10, CELSR1, PTK7, WDPCP, PDZD7
